Human papillomavirus type 43 E6 protein (gene: E6)
Homo sapiens, Enrichr library Virus-Host PPI P-HIPSTer 2020

Set type: human proteins that interact, or are predicted to interact, with a virus or viral protein
Resource: http://phipster.org/

Genes (13):
- ATM (ATM serine/threonine kinase)
- BRCA1 (BRCA1 DNA repair associated)
- GRB2 (growth factor receptor bound protein 2)
- SFN (stratifin)
- SRC (SRC proto-oncogene, non-receptor tyrosine kinase)
- STAT1 (signal transducer and activator of transcription 1)
- STAT3 (signal transducer and activator of transcription 3)
- YWHAB (tyrosine 3-monooxygenase/tryptophan 5-monooxygenase activation protein beta)
- YWHAE (tyrosine 3-monooxygenase/tryptophan 5-monooxygenase activation protein epsilon)
- YWHAG (tyrosine 3-monooxygenase/tryptophan 5-monooxygenase activation protein gamma)
- YWHAH (tyrosine 3-monooxygenase/tryptophan 5-monooxygenase activation protein eta)
- YWHAQ (tyrosine 3-monooxygenase/tryptophan 5-monooxygenase activation protein theta)
- YWHAZ (tyrosine 3-monooxygenase/tryptophan 5-monooxygenase activation protein zeta)
